# syncytium formation

Organism: Homo sapiens
Source: Harmonizome dataset GO Biological Process Annotations 2015
Set type: biological process

The formation of a syncytium, a mass of cytoplasm containing several nuclei enclosed within a single plasma membrane. Syncytia are normally derived from single cells that fuse or fail to complete cell division. (Gene Ontology, GO_0006949)

Genes (26):
ADAM12, CACNA1H, CACNA1S, CAPN2, CAV3, CCNG1, CD109, CDON, DCSTAMP, DYRK1B, ERCC1, ERVFRD-1, ERVW-1, GSK3B, KCNH1, MYH9, MYMK, MYOF, NEO1, NOS1, NPHS1, PITX2, SBNO2, SH3PXD2A, TANC1,
WNT1

Link: http://amigo.geneontology.org/amigo/term/GO:0006949
